# 3'-5' exonuclease activity (GO:0008408)

Organism: Danio rerio
Source: FishEnrichr library GO Molecular Function 2018
Set type: genes annotated to a Gene Ontology molecular function

Genes (22):
rad9b dis3 mre11a eri1 dis3l2 toe1 exd3 exd2 rexo2 polg si:ch1073-385f13 usb1 eri2 pold1 rad50 rad9a wrn rad1 parn dis3l si:ch1073-296i8 tatdn1
